# lipoyltransferase activity

Organism: Aspergillus nidulans FGSC A4
Source: Gene Ontology annotations
Aspect: molecular function
Evidence codes: IBA biological aspect of ancestor

Catalysis of the reaction: (R)-lipoyl-5'-AMP + L-lysyl-[lipoyl-carrier protein] = (R)-N6-lipoyl-L-lysyl-[lipoyl-carrier protein] + AMP + 2 H+.

Genes annotated directly (1):
- ANIA_05732 (putative lipoate--protein ligase): enables, IBA

Identifier: GO:0017118
Parent terms: is a acyltransferase activity, transferring groups other than amino-acyl groups
